Gene list: KINGS-1
Species: Homo sapiens
Database: Harmonizome dataset COSMIC Cell Line Gene CNV Profiles
Set type: cell line
Association: gene-cell line associations by copy number variation of gene across cell lines
Measurement: copy number variation by microarray

Low copy number (2):
- FAF1 (Fas associated factor 1)
- CDKN2C (cyclin dependent kinase inhibitor 2C)
